broad supraoccipital bone
Mus musculus, Mouse Genome Informatics, Mammalian Phenotype annotations of single-gene genotypes

increased width of the bone on the dorsal side of the great foramen of the skull, which usually forms a part of the occipital in the adult, but is distinct in the young

Identifier: MP:0030282
Synonyms: broadened supraoccipital bone; wide supraoccipital bone; widened supraoccipital bone
Parent terms: is a abnormal supraoccipital bone morphology

Genes whose perturbation gives this phenotype (1):
- Cdx1 (caudal type homeobox 1): Cdx1<tm1Pgr>/Cdx1<tm1Pgr> PMID:7585967
